regulation of vesicle-mediated transport
Saccharomyces cerevisiae S288C, Gene Ontology annotations

Any process that modulates the rate, frequency, or extent of vesicle-mediated transport, the directed movement of substances, either within a vesicle or in the vesicle membrane, into, out of or within a cell.

Identifier: GO:0060627
Parent terms: is a regulation of cellular process; is a regulation of transport
Regulates: regulates vesicle-mediated transport
Child terms with annotated genes: regulation of exocytosis (7); regulation of vesicle fusion (6); regulation of Golgi to plasma membrane protein transport (1); regulation of receptor-mediated endocytosis (11); regulation of ER to Golgi vesicle-mediated transport (8); regulation of retrograde vesicle-mediated transport, Golgi to ER (2)
Aspect: biological process
Evidence codes: IMP mutant phenotype; NAS non-traceable author statement

Genes annotated directly (3):
- KEL2 (Kel2p): involved in, IMP PMID:24828508; NAS PMID:24828508
- BUD14 (protein phosphatase regulator BUD14): involved in, IMP PMID:24828508; NAS PMID:24828508
- KEL1 (Kel1p): involved in, IMP PMID:24828508; NAS PMID:24828508

Complexes and other annotated entities (1):
- Kelch-containing Formin Regulatory Complex: involved in, NAS PMID:24828508

Further genes annotated to more specific terms (31):
SEC31 SWF1 KIN1 PIK1 RHO3 FPK1 BRE5 SEC24 HRR25 PRK1 SLY1 LDB19 SFH5 SCD5 RSP5 SEC6 ROG3 CDC42 ROD1 KIN2 GLC7 AKL1 SEC1 GYL1 SEC13
SAR1 SEC23 ARK1 UBP3 VPS45 SED5
